# Inh L5-6 VIP COL4A3, allen brain

Organism: Homo sapiens
Source: Human Reference Atlas ASCT+B tables
Organ: allen brain
References: Bakken, Trygve E et al. 2021. “Comparative Cellular Analysis of Motor Cortex in Human, Marmoset and Mouse.” Nature 598 (7879): 111–19. https://doi.org/10.1038/s41586-021-03465-8.; https://doi.org/10.1038/s41586-021-03465-8

Gene markers (3):
- ABI3BP (ABI family member 3 binding protein)
- KCTD12 (potassium channel tetramerization domain containing 12)
- PARD3B (par-3 family cell polarity regulator beta)

Located in: Primary motor cortex
